# tubulin complex assembly

Organism: Danio rerio
Source: ZFIN single-gene phenotypes, by affected structure or process
Aspect: biological process

The aggregation and bonding together of alpha- and beta-tubulin to form a tubulin heterodimer.

Genes whose perturbation gives this phenotype (1):
- ybx1 (Y box binding protein 1): (decreased occurrence) ybx1<tsu3d5i/+> (TU) ZDB-PUB-180824-2

Identifier: GO:0007021
Synonyms: tubulin assembly
Parent terms: is a protein-containing complex assembly
